catalytic activity
Rattus norvegicus, Gene Ontology annotations

Catalysis of a biochemical reaction at physiological temperatures. In biologically catalyzed reactions, the reactants are known as substrates, and the catalysts are naturally occurring macromolecular substances known as enzymes. Enzymes possess specific binding sites for substrates, and are usually composed wholly or largely of protein, but RNA that has catalytic activity (ribozyme) is often also regarded as enzymatic.

Identifier: GO:0003824
Synonyms: enzyme activity
Parent terms: is a molecular_function
Child terms with annotated genes: cyclase activity (24); oxidoreductase activity (777); transferase activity (2314); hydrolase activity (2380); lyase activity (195); isomerase activity (424); ligase activity (192); demethylase activity (45); peptidoglycan muralytic activity (14); catalytic activity, acting on a protein (2430); catalytic activity, acting on a nucleic acid (654); deacylase activity (85); non-ribosomal peptide synthetase activity (1)
Aspect: molecular function
Further genes annotated only to more specific terms: 5576
Evidence codes: IEA electronic annotation; ISO sequence orthology; ISS sequence or structural similarity

Genes annotated directly (5):
- Phyh (phytanoyl-CoA 2-hydroxylase): enables, IEA; ISO
- Gla (galactosidase, alpha): enables, ISO
- Tgm3 (transglutaminase 3): enables, IEA; ISO
- Gnpat (glyceronephosphate O-acyltransferase): enables, ISO
- Capn3 (calpain 3): enables, ISS; ISO

Genes annotated directly: enables, IEA (208):
Moxd1, Pggt1b, Ogg1, Hacl2, Hint3, Bcat1, Pld3, Ptpn20, Ckmt2, Gclm, Pgam2, Pld6, Aptx, Gmpr, Abhd6, Rad54l2, Amy1, Qrsl1, Dbh, Gstz1, Eci1, Fntb, Ldha, Nmnat3, Echdc2,
Tigar, Eepd1, Pbld2, Cdk5rap1, Plaat5, Dnase1l2, Pfkfb2, Fhit, Mest, Pde12, Suclg1, Hal, Mgmt, Rngtt, Epha10, Fen1, Tp53rka, Pcyt1a, Got2, Upp2, Pam, Srm, ENSRNOG00000063582, Ephx3, Got1,
Tyw1, Fh, Mpg, Ercc5, Pld1, Abhd11, Pgghg, Spo11, Dnase1l3, Hmgcll1, Pbld1, Dnase1l1, Dhx37, Cnot6l, Usp15, Azin2, Amy2a3, Ldhb, Asl, Amacr, Crppa, Rsad1, Bpgm, Hmgcl, Noct,
Riok2, LOC120101528, Pld2, Abhd8, Cdkal1, Fahd1, Pld5, Ephx2, Pc, Hpgds, Pfkfb1, Odc1, Ldhd, Uevld, Neil2, Fahd2a, Adsl, Apex1, Oplah, Lyc2, Smpd2, Lias, Gart, Lyzl6, Pfkfb3,
Mthfd2l, Gclc, D2hgdh, Echs1, Tat, Degs2, Coasy, Pgs1, Mthfd1-ps1, Mtarc2, Hadha, Mdh1b, Riok3, Riok1, Pnp, Agps, Smpd3, Hint2, Moxd2, Bcat2, Ldhc, Plaat3, LOC103689940, Clybl, Nthl1,
Neil1, Hint1, Mdh2, Exo1, Lyzl1, Gmpr2, Nmnat2, Upp1, Rcl1, Mtap, Flad1, Auh, Degs1l2, Nmnat1, Ephx1, Aldh1l1, Gatb, Angel2, Elp3, Aldh18a1, Ldhal1, Hacl1, Rsad2, Suclg2, Cyb5rl,
Fah, Pfkfb4, Impdh1, Mmut, LOC120100609, Mdh1, Pcyt2, Glul, Rabggtb, Cnot6, Azin1, Apex2, Dnase1, Apex2l1, Plaat1, Pgam1, Ftcd, Ldhal6b, Gbe1, Hint1l1, Mocs1, Pld4, Rtca, Pcyt1b, Mutyh,
Ech1, LOC120100610, Ephx4, Ckm, Acly, Ehhadh, Cpt1c, Ldc1, Oxnad1, Mocos, ENSRNOG00000064887, Degs1, Qtgal, Mbd4, Mthfd1, Echdc1, Hint1l2, Ckb, Gen1, Ppcdc, Mtarc1, Sugct, Impdh2, Tp53rkb, Mthfd2,
Ckmt1, Lgsn, Tdp2, Angel1, ENSRNOG00000063954, Aldh1l2, ENSRNOG00000068011, Sucla2
